Organism: Homo sapiens
Source: Enrichr library Jensen DISEASES
Set type: genes associated with a disease
Resource: http://diseases.jensenlab.org/

Genes (11):
MVK, ZNF346, RAB28, DHCR24, SC5D, IL1RN, CASP1, RAB14, IL1B, NLRP12, NLRP3

Gene list: Mevalonic aciduria
